# autosomal recessive spinocerebellar ataxia 19

Organism: Xenopus tropicalis
Source: Alliance of Genome Resources disease annotations
Evidence codes: IEA electronic annotation

An autosomal recessive cerebellar ataxia that is characterized by postnatal onset of severe progressive sensorineural hearing loss and progressive cerebellar ataxia and that has material basis in homozygous mutation in the SLC9A1 gene on chromosome 1p36.

Associated genes (1):
- slc9a1 (solute carrier family 9 member 1): implicated via orthology, IEA based on SLC9A1 (Hsa)

Identifier: DOID:0080065
Synonyms: Lichtenstein-Knorr syndrome; LIKNS; SCAR19
Parent terms: is a autosomal recessive cerebellar ataxia; is a sensorineural hearing loss; is a primary cerebellar degeneration
